Compound: PD226756
Species: Homo sapiens
Database: Probes & Drugs

Targets (14):
- ALDH1A1 (aldehyde dehydrogenase 1 family member A1): biochemical pActivity 4.6
- ALOX15 (arachidonate 15-lipoxygenase): biochemical pActivity 5.7
- AMPC: biochemical pActivity 4.0
- APAF1 (apoptotic peptidase activating factor 1): biochemical pActivity 4.3
- CASP1 (caspase 1): biochemical pActivity 4.5
- CASP7 (caspase 7): biochemical pActivity 4.5
- FBXO3 (F-box protein 3): biochemical pActivity 5.55
- HPGD (15-hydroxyprostaglandin dehydrogenase): biochemical pActivity 4.7
- HSD17B10 (hydroxysteroid 17-beta dehydrogenase 10): biochemical pActivity 5.0
- KDM4E (lysine demethylase 4E): biochemical pActivity 4.5
- KMT2A (lysine methyltransferase 2A): biochemical pActivity 5.0
- MAPT (microtubule associated protein tau): biochemical pActivity 4.82
- MEN1 (menin 1): biochemical pActivity 5.0
- TP53 (tumor protein p53): biochemical pActivity 4.9
